# Kenny-Caffey syndrome type 2

Organism: Rattus norvegicus
Source: Rat Genome Database disease ontology annotations
Evidence codes: ISO sequence orthology

A Kenny-Caffey syndrome that has material basis in heterozygous mutation in the FAM111A gene on chromosome 11q12.

Genes annotated directly (2):
- Fam111a (FAM111 trypsin like peptidase A): ISO from CTD; ISO from OMIM; ISO from ClinVar PMID:23684011
- Tbce (tubulin folding cofactor E): ISO from CTD PMID:12389028

Identifier: DOID:0080723
Synonyms: autosomal dominant Kenny-Caffey syndrome; dwarfism, cortical thickening of tubular bones, and transient hypocalcemia; KCS2; Kenny-Caffey syndrome 2; Kenny syndrome
Parent terms: is a Kenny-Caffey syndrome; is a autosomal dominant hypocalcemia; is a Dwarfism
